anterior cell cortex
Dictyostelium discoideum, Gene Ontology annotations

The region that lies just beneath the plasma membrane in the part of a cell that is closest to the anterior as defined by the developing, or existing, anterior/posterior axis.

Identifier: GO:0061802
Parent terms: is a cell cortex region
Aspect: cellular component
Evidence codes: IDA direct assay

Genes annotated directly (2):
- abpC (actin binding protein): located in, IDA (existence overlaps chemotaxis to cAMP) PMID:28124777
- corA (WD-40 repeat-containing protein): located in, IDA (existence overlaps chemotaxis to cAMP) PMID:28124777
